Organism: Homo sapiens
Source: Harmonizome dataset GeneRIF Biological Term Annotations
Set type: biological term
Association: gene-biological term associations from literature-supported statements describing functions of genes
Measurement: association by literature curation

Genes (2):
- DISC1 (DISC1 scaffold protein)
- PAK5 (p21 (RAC1) activated kinase 5)

Gene list: pak7
p21 protein (Cdc42/Rac)-activated kinase 7. The protein encoded by this gene is a member of the PAK family of Ser/Thr protein kinases. PAK family members are known to be effectors of Rac/Cdc42 GTPases, which have been implicated in the regulation of cytoskeletal dynamics, proliferation, and cell survival signaling. This kinase contains a CDC42/Rac1 interactive binding (CRIB) motif, and has been shown to bind CDC42 in the presence of GTP. This kinase is predominantly expressed in brain. It is capable of promoting neurite outgrowth, and thus may play a role in neurite development. This kinase is associated with microtubule networks and induces microtubule stabilization. The subcellular localization of this kinase is tightly regulated during cell cycle progression. Alternatively spliced transcript variants encoding the same protein have been described. [provided by RefSeq, Jul 2008] (NCBI Entrez Gene Database, 57144)
